Organism: Homo sapiens
Source: Enrichr library Rare Diseases GeneRIF ARCHS4 Predictions
Set type: genes associated with a disease
Resource: https://www.ncbi.nlm.nih.gov/gene/about-generif

Genes (200):
AQP2, FSIP2, CFAP69, SPG11, ZNF587, ZNF471, AFG2A, ATM, KMT2A, CCDC122, PIAS2, VPS13C, ZNF445, MORC4, APOL4, ATP9B, ACOT11, AP002962.1, ANKHD1, MIPOL1, NFAT5, ROCK1, AKR1B15, HELB, RPAP2,
SLC22A6, ANKRD36, SMC5, DDHD1, TTC7B, ANKRD36B, CEP350, PPP5D1P, SYNE2, ZSCAN30, ZNF37BP, ASPA, ASTN2, ZBTB37, ZNF264, C2CD3, PEAK1, MGA, POU5F2, VPS13B, LRRC37A4P, TAOK1, PCM1, AKAP9, NIPBL,
NOPCHAP1, TAF1, KCNJ1, RICTOR, LNPEP, NMNAT1, KNTC1, ALMS1, GPATCH2L, EP300, USP34, HERC1, RP11-10O17.1, BRCA1, PHIP, HNRNPA1P54, EPPIN, WTIP, RP11-124L9.2, CSPG4P12, RP11-1264N5.1, MPHOSPH9, FAM241A, CYSLTR1, SFT2D2,
RNF169, ZNF233, UBN2, ZC3H11D, CCDC125, NOTCH2NLA, NCOR1, INTU, ELK4, SMAD2, KMT2C, AP000347.2, UMOD, SLC12A1, RASEF, RGPD5, RDH16, GABPB2, CYB5R4, MBD5, REL, RREB1, ZNF670-ZNF695, XRCC2, N4BP2L2,
KANSL1, ARHGAP11B, KAT6A, ADAMTSL3, BLOC1S6, MMS22L, CLEC16A, ZNF26, SULT1B1, CHD9, BIRC6, ATXN3, WNK1, HLA-DQA1, RP11-455G16.1, ZNF519, CCDC169, ZNF891, ZNF621, SZT2, ERVW-1, SPDYE16, CEP295, STARD9, ACBD7,
MYCBP2, YLPM1, RP11-646I6.3, POLR2J3, MYO9A, KIAA1328, GSTO2, SCLT1, LRIG2, AP000769.1, CCDC14, ODF2L, RIF1, CDKL5, NEDD4, CEP95, MACF1, CPLANE1, ATAD2B, ZNF101, FAM228B, SMG1, CHD1, CEP152, ARID2,
DMXL1, AL023806.1, PLEKHA5, ZNF451, CFLAR, RP11-437B10.1, BMS1P1, SMG1P3, SFXN2, MPV17L, CFAP54, BDP1, THADA, LRRC37A2, FRK, GK5, ASB3, CHD2, REV3L, ORC4, MCF2L2, TIGD1, WDPCP, BLTP1, TMEM45A,
ZNF200, KYNU, SCAF11, SHISA9, CYB5R5, B4GALNT2, ARL17A, OLA1P3, SLFN12L, AGO3, ELF2, RANBP2, CLN5, RP11-619A10.1, HELZ, ARID1B, TPR, NKTR, RPS6KA5, ZNF37A, FRYL, SMG1P1, TMEM212, SHPRH, MDM4

Set: Sotos syndrome
